signal transduction involved in regulation of gene expression
Escherichia coli K-12, Gene Ontology annotations

Any process that modulates the frequency, rate or extent of gene expression as a consequence of a process in which a signal is released and/or conveyed from one location to another.

Identifier: GO:0023019
Parent terms: is a signal transduction; part of regulation of gene expression
Aspect: biological process
Evidence codes: IDA direct assay; TAS traceable author statement

Genes annotated directly (3):
- fecR (ferric citrate regulator FecR): acts upstream of or within, TAS PMID:12732308
- glnL (protein histidine kinase NtrB): involved in, IDA PMID:2874557
- fecA (ferric citrate outer membrane transporter): acts upstream of or within, TAS PMID:12732308
